cellular response to vitamin D
Rattus norvegicus, Gene Ontology annotations

Any process that results in a change in state or activity of a cell (in terms of movement, secretion, enzyme production, gene expression, etc.) as a result of a vitamin D stimulus.

Identifier: GO:0071305
Synonyms: cellular response to calciferol
Parent terms: is a response to vitamin D; is a cellular response to vitamin; is a cellular response to lipid; is a cellular response to oxygen-containing compound
Child terms with annotated genes: vitamin D receptor signaling pathway (4)
Aspect: biological process
Evidence codes: IDA direct assay; IEA electronic annotation; IEP expression pattern; ISO sequence orthology

Genes annotated directly (25):
- Adamts1 (ADAM metallopeptidase with thrombospondin type 1 motif, 1): involved in, IEP PMID:11108265
- Atp2b1 (ATPase plasma membrane Ca2+ transporting 1): involved in, IEP PMID:11277270
- Bglap (bone gamma-carboxyglutamate protein): involved in, IEP PMID:3257212; IEP PMID:6607920
- Casr (calcium-sensing receptor): involved in, IEP PMID:21940515
- Cyp24a1 (cytochrome P450, family 24, subfamily a, polypeptide 1): involved in, IEP PMID:28104492
- Fes (FES proto-oncogene, tyrosine kinase): involved in, IEA; ISO
- Fgf23 (fibroblast growth factor 23): involved in, IEP PMID:23263654
- Fzd1 (frizzled class receptor 1): involved in, IEP PMID:1334084; IEA
- Fzd2 (frizzled class receptor 2): involved in, IEP PMID:1334084; IEA
- Fzd7 (frizzled class receptor 7): involved in, IEA
- Gdap1 (ganglioside-induced differentiation-associated-protein 1): involved in, IEP PMID:25449168
- Il15 (interleukin 15): involved in, IEP PMID:15637289
- Itgb1 (integrin subunit beta 1): involved in, IEP PMID:20304064
- Kdm6a (lysine demethylase 6A): involved in, IDA PMID:31907922
- Ltbp1 (latent transforming growth factor beta binding protein 1): involved in, IEP PMID:10025676
- Mmp1 (matrix metallopeptidase 1): involved in, IEP PMID:22064970
- Nos2 (nitric oxide synthase 2): involved in, IEP PMID:18534083
- Pdia3 (protein disulfide isomerase family A, member 3): involved in, IDA PMID:15862831
- Penk (proenkephalin): involved in, IEP PMID:8584038
- Phex (phosphate regulating endopeptidase X-linked): involved in, IEP PMID:15337762
- Ptn (pleiotrophin): involved in, IEP PMID:21153232
- Sult2a1 (sulfotransferase family 2A member 1): involved in, IDA PMID:14978251
- Tnc (tenascin C): involved in, IEP PMID:10502285
- Trem1 (triggering receptor expressed on myeloid cells 1): involved in, IEP PMID:29331667
- Vdr (vitamin D receptor): involved in, IEP PMID:9753201; IEA

Genes annotated directly: involved in, ISO (5):
Cdon, Cyp27b1, Mir125b1, Mir125b2, Sfrp1

Further genes annotated to more specific terms (3):
Gprin3 Ncoa3 Pim1
